# retromer complex

Organism: Caenorhabditis elegans
Source: Gene Ontology annotations
Aspect: cellular component
Evidence codes: IBA biological aspect of ancestor; IEA electronic annotation

A conserved hetero-pentameric membrane-associated complex involved in retrograde transport from endosomes to the Golgi apparatus. The budding yeast retromer comprises Vps35p, Vps29p, Vps26p, Vps5p, and Vps17p. The mammalian complex shows slight variation in composition compared to yeast, and comprises SNX1 or SNX2, SNX5 or SNX6, VPS26A or VPS26B, VPS29, and VPS35.

Genes annotated directly (3):
- rbg-3 (Rab-GAP TBC domain-containing protein): part of, IBA
- vps-29 (Vacuolar protein sorting-associated protein 29): part of, IEA; IBA
- vps-35 (Vacuolar protein sorting-associated protein 35): part of, IBA

Further genes annotated to more specific terms (2):
snx-1 vps-26

Identifier: GO:0030904
Parent terms: is a membrane protein complex; part of endomembrane system
Child terms with annotated genes: retromer, tubulation complex (1); retromer, cargo-selective complex (2)
